Relations of Homo sapiens LARP1 in MSigDB transcription factor motif sets, through Pathway Commons

LARP1 has its expression controlled by FOXO4; GATA1; PCBP1.